telomerase activity
Rattus norvegicus, Gene Ontology annotations

Catalysis of the reaction: a 2'-deoxyribonucleoside 5'-triphosphate + DNA(n) = diphosphate + DNA(n+1) using an internal RNA template that encodes the telomeric repeat sequence.

Identifier: GO:0003720
Synonyms: telomerase RNA reverse transcriptase activity; telomerase, catalyst
Parent terms: is a RNA-directed DNA polymerase activity
Child terms with annotated genes: template for synthesis of G-rich strand of telomere DNA activity (1)
Aspect: molecular function
Evidence codes: IBA biological aspect of ancestor; IDA direct assay; IEA electronic annotation; ISO sequence orthology; ISS sequence or structural similarity

Genes annotated directly (7):
- Dkc1 (dyskerin pseudouridine synthase 1): contributes to, ISO | enables, ISO
- Ptges3 (prostaglandin E synthase 3): enables, ISO
- Terf2 (telomeric repeat binding factor 2): contributes to, IBA; IEA; ISO
- Tert (telomerase reverse transcriptase): enables, IDA PMID:9665809; IEA; ISS; IBA; 1 more
- Terf1 (telomeric repeat binding factor 1): contributes to, ISO
- Terc (telomerase RNA component): contributes to, ISO | enables, IEA; ISO
- Tep1 (telomerase associated protein 1): contributes to, IDA PMID:9118230; IBA; ISO
